Gene list: Yaba-like disease virus 27L protein (gene: 27L)
Species: Homo sapiens
Database: Enrichr library Virus-Host PPI P-HIPSTer 2020
Set type: human proteins that interact, or are predicted to interact, with a virus or viral protein
Resource: http://phipster.org/

Genes (28):
ATM, BRCA1, CD8A, DIAPH1, ELAVL1, EVL, EZR, FASLG, FN1, GRB2, NDUFA9, PAICS, PFAS, PSMD4, SFN, SIRT1, SRC, SRPK2, STAT1, STAT3, VARS1, VCAM1, YWHAB, YWHAE, YWHAG,
YWHAH, YWHAQ, YWHAZ
